Organism: Homo sapiens
Source: miRecords validated targets

Validated targets (1):
- NOTCH1 (notch receptor 1): PMID 17150773

microRNA: miR-30a
